# NCI-H727

Organism: Homo sapiens
Source: Harmonizome dataset Klijn et al., Nat. Biotechnol., 2015 Cell Line Gene Mutation Profiles
Set type: cell line
Association: gene-cell line associations by mutation of gene in cell line
Measurement: single nucleotide polymorphism by microarray

disease: carcinoid (Cell Line Ontology, CLO_0008111)

Genes (217):
ACADS, ADAM10, ADGRG1, ADGRV1, AGAP2, AKAP6, ALDH16A1, ALMS1, AMER3, ANKRD27, ANKS6, AP1G1, AP3B1, APMAP, ARHGAP39, ASH1L, ATG2B, ATP8B3, B3GNT2, B4GALT1, BAZ2B, BCAT1, BCHE, BCOR, BICD1,
BPTF, BRAT1, BRCA1, BRD4, BSN, BUD13, C2orf76, CACNA2D4, CALCB, CAPN10, CAPRIN2, CARMIL1, CCDC150, CCDC93, CDC73, CDH6, CDHR2, CELSR3, CEMIP, CEP250, CHD5, CKAP2, CLCN3, CLDN4, CLINT1,
CNOT1, CNTRL, COG3, COL12A1, COL18A1, COL21A1, CREBRF, CTNS, CYP20A1, DCAF10, DENND11, DIDO1, DRAM2, DTNB, DYNC2H1, DYNC2LI1, ECD, ECE2, EGLN3, EMID1, ENTREP2, EPHB2, EPHB6, EPHX4, F2,
FA2H, FAM111A, FBXO38, FCHSD1, FILIP1L, FOXF1, FRK, FSTL5, GALNT13, GARRE1, GCNT2, GLDC, GNL3L, GRIA3, HELZ2, HIRA, HIVEP1, HOMER2, IDH3A, IGF2R, INTS3, IQGAP2, ITLN1, JAG1, JHY,
KCNH8, KCTD16, KDM5A, KDM5B, KIRREL1, KLF4, KPTN, KRAS, LAT2, LHX4, LIN7B, LMBRD1, LMBRD2, LRRCC1, MAP7D2, MAPK8IP2, MARCHF4, MARCHF8, MARVELD3, MAST4, MAU2, MED14, MEGF6, MICAL3, MRPL44,
MTERF3, MTO1, MUC2, MYBL2, MYO1C, MYO7B, MYO9A, NAB1, NCAPH, NCOA7, NEK7, NOC4L, NPHP1, OAT, PCDHAC1, PCDHGB2, PCDHGC3, PCSK6, PCYT1B, PEX2, PFKFB4, PHF14, PHKA1, PIK3R4, PLPP2,
POLA1, POMT2, PPM1H, PPP1R8, PRMT9, PSEN2, PUS1, PYCR3, RAB11FIP1, RAB11FIP2, RALGDS, RARB, RHEB, RHNO1, RIOX1, RIPOR3, ROBO1, SBK3, SENP3, SERPINH1, SESTD1, SETBP1, SEZ6L2, SH3RF2, SLC26A10P,
SLC44A4, SMARCC2, SNX9, SOAT1, SPCS3, SPOCK3, STK11, SURF4, SYNJ2, TAF1L, TAOK2, THAP4, TIGD1, TLR4, TMEM218, TNFSF15, TNIK, TNS3, TOP1MT, TRANK1, TRERF1, TRIM11, TRIM29, TRIM9, TRPM7,
UBAP1, UBXN4, USP28, USP54, UTRN, VTN, WDR17, WDR47, WFDC10A, WRN, ZGRF1, ZNF175, ZNF37A, ZNF654, ZNF875, ZSCAN18, ZSWIM4
